Transcription factor: EGR2 (early growth response 2) (part 1 of 4)
Species: Homo sapiens
Database: TFLink, small- and large-scale evidence

Targets (12686):
A2M, A2ML1, AAAS, AACS, AADAT, AAGAB, AAMDC, AAMP, AANAT, AARD, AARS2, AARSD1, AASDHPPT, AASS, AATF, ABAT, ABCA2, ABCA4, ABCA5, ABCA6, ABCA7, ABCB1, ABCB10, ABCB4, ABCB6,
ABCB8, ABCB9, ABCC1, ABCC10, ABCC11, ABCC12, ABCC3, ABCC4, ABCC5, ABCC8, ABCC9, ABCD1, ABCD3, ABCD4, ABCE1, ABCF1, ABCF2, ABCG2, ABCG4, ABHD1, ABHD11, ABHD12, ABHD13, ABHD14A, ABHD14A-ACY1,
ABHD14B, ABHD15, ABHD16A, ABHD17A, ABHD17C, ABHD18, ABHD2, ABHD3, ABHD5, ABHD6, ABHD8, ABI1, ABI2, ABI3, ABI3BP, ABITRAM, ABL1, ABL2, ABLIM1, ABLIM2, ABLIM3, ABR, ABRACL, ABRAXAS1, ABT1,
ABTB1, ABTB2, ABTB3, ACAA1, ACAA2, ACACA, ACACB, ACAD10, ACAD11, ACAD8, ACAD9, ACADM, ACADS, ACADSB, ACADVL, ACAN, ACAP1, ACAP2, ACAP3, ACAT1, ACAT2, ACBD3, ACBD4, ACBD5, ACBD7,
ACCS, ACD, ACE, ACER2, ACER3, ACHE, ACIN1, ACKR2, ACKR3, ACLY, ACO1, ACO2, ACOT11, ACOT13, ACOT7, ACOT8, ACOT9, ACOX1, ACOX2, ACOX3, ACOXL, ACP1, ACP2, ACP5, ACP6,
ACP7, ACR, ACSBG1, ACSBG2, ACSF2, ACSF3, ACSL1, ACSL3, ACSL4, ACSL6, ACSM1, ACSM5, ACSS1, ACSS2, ACSS3, ACTA2, ACTB, ACTG1, ACTL6A, ACTL6B, ACTL8, ACTMAP, ACTN1, ACTN2, ACTN3,
ACTN4, ACTR10, ACTR1B, ACTR2, ACTR3, ACTR3C, ACTR5, ACTR6, ACTR8, ACVR1, ACVR1B, ACVR1C, ACVR2A, ACVR2B, ACVRL1, ACY1, ACY3, ACYP1, ACYP2, ADA, ADA2, ADAD2, ADAM10, ADAM11, ADAM15,
ADAM17, ADAM19, ADAM22, ADAM23, ADAM29, ADAM8, ADAM9, ADAMTS1, ADAMTS10, ADAMTS13, ADAMTS14, ADAMTS15, ADAMTS16, ADAMTS17, ADAMTS18, ADAMTS19, ADAMTS2, ADAMTS20, ADAMTS3, ADAMTS4, ADAMTS5, ADAMTS6, ADAMTS7, ADAMTS9, ADAMTSL1,
ADAMTSL3, ADAMTSL4, ADAMTSL5, ADAP1, ADAP2, ADAR, ADARB1, ADAT1, ADAT2, ADAT3, ADCK1, ADCK2, ADCK5, ADCY1, ADCY2, ADCY3, ADCY4, ADCY5, ADCY6, ADCY7, ADCY9, ADCYAP1, ADCYAP1R1, ADD1, ADD2,
ADD3, ADGB, ADGRA1, ADGRA2, ADGRA3, ADGRB1, ADGRB2, ADGRB3, ADGRD2, ADGRE5, ADGRF2P, ADGRF3, ADGRG1, ADGRG2, ADGRG3, ADGRG6, ADGRL1, ADGRL3, ADGRV1, ADHFE1, ADI1, ADIPOR1, ADIPOR2, ADIRF, ADISSP,
ADK, ADNP, ADNP2, ADO, ADORA1, ADORA2A, ADORA2B, ADPGK, ADPRHL1, ADPRM, ADPRS, ADRA1B, ADRA1D, ADRA2A, ADRA2B, ADRA2C, ADRB1, ADRM1, ADSL, ADSS1, ADSS2, ADTRP, AEBP2, AEN, AFAP1,
AFAP1L1, AFAP1L2, AFDN, AFF1, AFF2, AFF3, AFF4, AFG1L, AFG2A, AFG2B, AFG3L2, AFMID, AFTPH, AGA, AGAP1, AGAP2, AGAP3, AGBL1, AGBL3, AGBL4, AGBL5, AGER, AGFG2, AGGF1, AGK,
AGL, AGO1, AGO2, AGO3, AGPAT1, AGPAT2, AGPAT3, AGPAT4, AGPAT5, AGPS, AGR2, AGRN, AGTPBP1, AGTRAP, AGXT, AHCTF1, AHCYL1, AHCYL2, AHDC1, AHI1, AHNAK, AHNAK2, AHRR, AHSA1, AIDA,
AIF1, AIF1L, AIFM1, AIFM3, AIG1, AIMP1, AIMP2, AIP, AIRIM, AJUBA, AK1, AK2, AK3, AK4, AK5, AK6, AK7, AK8, AK9, AKAIN1, AKAP1, AKAP10, AKAP11, AKAP12, AKAP13,
AKAP17A, AKAP19, AKAP7, AKAP8, AKAP8L, AKAP9, AKIRIN1, AKIRIN2, AKNA, AKR1A1, AKR1B1, AKR1D1, AKR7A2, AKT1, AKT1S1, AKT2, AKT3, AKTIP, ALAD, ALAS1, ALCAM, ALDH16A1, ALDH18A1, ALDH1A1, ALDH1A2,
ALDH1A3, ALDH1B1, ALDH1L1, ALDH2, ALDH3A1, ALDH3A2, ALDH3B1, ALDH3B2, ALDH5A1, ALDH6A1, ALDH7A1, ALDH9A1, ALDOA, ALDOC, ALG1, ALG10B, ALG11, ALG12, ALG13, ALG14, ALG1L1P, ALG2, ALG3, ALG5, ALG6,
ALG8, ALG9, ALK, ALKBH4, ALKBH5, ALKBH6, ALKBH7, ALKBH8, ALMS1, ALOX15, ALOX5, ALPL, ALS2, ALS2CL, ALX1, ALX4, ALYREF, AMACR, AMBRA1, AMD1, AMDHD1, AMDHD2, AMER1, AMER3, AMFR,
AMH, AMHR2, AMIGO2, AMMECR1, AMMECR1L, AMN1, AMOT, AMOTL1, AMOTL2, AMPD2, AMPD3, AMPH, AMZ1, AMZ2, ANAPC10, ANAPC11, ANAPC13, ANAPC15, ANAPC16, ANAPC2, ANAPC4, ANAPC5, ANG, ANGEL1, ANGEL2,
ANGPTL1, ANGPTL2, ANGPTL4, ANGPTL6, ANK1, ANK2, ANK3, ANKDD1A, ANKEF1, ANKFN1, ANKFY1, ANKH, ANKIB1, ANKK1, ANKLE2, ANKMY1, ANKMY2, ANKRA2, ANKRD10, ANKRD11, ANKRD12, ANKRD13A, ANKRD13B, ANKRD13C, ANKRD13C-DT,
ANKRD13D, ANKRD16, ANKRD17, ANKRD18B, ANKRD23, ANKRD24, ANKRD27, ANKRD28, ANKRD29, ANKRD31, ANKRD33B, ANKRD34B, ANKRD36, ANKRD36B, ANKRD36C, ANKRD37, ANKRD39, ANKRD40, ANKRD42, ANKRD44, ANKRD46, ANKRD49, ANKRD50, ANKRD52, ANKRD54,
ANKRD6, ANKRD63, ANKRD7, ANKRD9, ANKS1A, ANKS1B, ANKS3, ANKS6, ANKZF1, ANLN, ANO1, ANO10, ANO2, ANO3, ANO4, ANO5, ANO6, ANO7, ANO8, ANO9, ANOS1, ANP32A, ANP32B, ANP32E, ANPEP,
ANTKMT, ANTXR1, ANTXR2, ANXA11, ANXA3, ANXA4, ANXA5, ANXA6, ANXA7, ANXA9, AOAH, AOPEP, AOX1, AP1AR, AP1B1, AP1G1, AP1G2, AP1M1, AP1M2, AP1S1, AP1S2, AP1S3, AP2A1, AP2A2, AP2B1,
AP2M1, AP2S1, AP3B1, AP3B2, AP3D1, AP3M1, AP3M2, AP3S1, AP3S2, AP4B1, AP4E1, AP4M1, AP4S1, AP5B1, AP5M1, AP5S1, APAF1, APBA1, APBA2, APBA3, APBB1, APBB2, APC, APC2, APCDD1,
APEH, APEX1, APEX2, APH1A, APH1B, API5, APIP, APLF, APLP1, APLP2, APMAP, APOA1, APOBEC3B, APOBEC3C, APOBEC3D, APOBEC3F, APOBEC3G, APOBEC3H, APOC1, APOC4, APOD, APOE, APOL2, APOL3, APOL4,
APOLD1, APOM, APOO, APOOL, APP, APPBP2, APPL1, APPL2, APRT, APTX, AQP1, AQP11, AQP3, AQP6, AQP7, AR, ARAF, ARAP1, ARAP2, ARAP3, ARB2A, ARC, AREG, ARF1, ARF3,
ARF4, ARF5, ARF6, ARFGAP1, ARFGAP2, ARFGAP3, ARFGEF1, ARFGEF2, ARFIP1, ARFRP1, ARG2, ARGLU1, ARHGAP1, ARHGAP10, ARHGAP11B, ARHGAP12, ARHGAP17, ARHGAP19, ARHGAP20, ARHGAP21, ARHGAP22, ARHGAP23, ARHGAP24, ARHGAP25, ARHGAP26,
ARHGAP27, ARHGAP28, ARHGAP29, ARHGAP31, ARHGAP32, ARHGAP33, ARHGAP35, ARHGAP39, ARHGAP4, ARHGAP40, ARHGAP44, ARHGAP45, ARHGAP5, ARHGAP6, ARHGAP8, ARHGAP9, ARHGDIA, ARHGDIG, ARHGEF1, ARHGEF10, ARHGEF10L, ARHGEF11, ARHGEF12, ARHGEF16, ARHGEF17,
ARHGEF18, ARHGEF19, ARHGEF2, ARHGEF25, ARHGEF26, ARHGEF28, ARHGEF3, ARHGEF37, ARHGEF39, ARHGEF4, ARHGEF6, ARHGEF7, ARHGEF9, ARID1A, ARID1B, ARID2, ARID3A, ARID3B, ARID3C, ARID4A, ARID4B, ARID5A, ARID5B, ARIH2, ARIH2OS,
ARK2C, ARK2N, ARL1, ARL10, ARL13B, ARL14EP, ARL14EPL, ARL15, ARL16, ARL2, ARL2-SNX15, ARL3, ARL4A, ARL4C, ARL4D, ARL5A, ARL5B, ARL6IP1, ARL6IP4, ARL6IP5, ARL6IP6, ARL8A, ARL8B, ARMC10, ARMC2,
ARMC3, ARMC5, ARMC6, ARMC7, ARMC8, ARMC9, ARMCX2, ARMCX3, ARMCX5, ARMCX6, ARMH1, ARMH3, ARMH4, ARNT, ARNT2, ARPC1A, ARPC1B, ARPC2, ARPC3, ARPC4, ARPC4-TTLL3, ARPC5, ARPC5L, ARPIN, ARPIN-AP3S2,
ARPP19, ARPP21, ARRB1, ARRB2, ARRDC1, ARRDC2, ARRDC3, ARRDC4, ARSG, ARSK, ART1, ART5, ARTN, ARV1, ARVCF, AS3MT, ASAH1, ASAH2B, ASAP1, ASAP2, ASAP3, ASB1, ASB2, ASB3, ASB6,
ASB7, ASB8, ASCC1, ASCC2, ASCC3, ASF1A, ASF1B, ASGR1, ASH1L, ASH2L, ASIC1, ASIC2, ASIC4, ASIP, ASL, ASMTL, ASNS, ASPDH, ASPG, ASPH, ASPHD1, ASPM, ASPNAT, ASPSCR1, ASS1,
ASTE1, ASTL, ASTN1, ASTN2, ASXL1, ASXL2, ASXL3, ATAD1, ATAD2, ATAD2B, ATAD3A, ATAD3B, ATAD5, ATE1, ATF1, ATF2, ATF3, ATF4, ATF5, ATF6B, ATF7, ATF7-NPFF, ATF7IP, ATF7IP2, ATG10,
ATG101, ATG12, ATG13, ATG16L1, ATG16L2, ATG2A, ATG2B, ATG3, ATG4A, ATG4B, ATG4C, ATG5, ATG7, ATG9A, ATG9B, ATIC, ATL1, ATL2, ATM, ATMIN, ATN1, ATOH7, ATOH8, ATOSA, ATOSB,
ATOX1, ATP10A, ATP10D, ATP11A, ATP11C, ATP12A, ATP13A1, ATP13A2, ATP13A3, ATP1A1, ATP1A3, ATP1B1, ATP1B2, ATP1B3, ATP1B4, ATP23, ATP2A1, ATP2A2, ATP2A3, ATP2B1, ATP2B2, ATP2B3, ATP2B4, ATP2C1, ATP4A,
ATP5F1A, ATP5F1B, ATP5F1C, ATP5F1D, ATP5F1E, ATP5IF1, ATP5MC1, ATP5MC2, ATP5MC3, ATP5ME, ATP5MF, ATP5MF-PTCD1, ATP5MG, ATP5MJ, ATP5MK, ATP5PB, ATP5PD, ATP5PF, ATP5PO, ATP6AP1, ATP6AP2, ATP6V0A1, ATP6V0A2, ATP6V0B, ATP6V0C,
ATP6V0D1, ATP6V0E1, ATP6V0E2, ATP6V1A, ATP6V1B1, ATP6V1B2, ATP6V1C1, ATP6V1C2, ATP6V1D, ATP6V1E1, ATP6V1E2, ATP6V1F, ATP6V1G1, ATP6V1G2, ATP6V1G2-DDX39B, ATP6V1H, ATP7A, ATP7B, ATP8A1, ATP8A2, ATP8B1, ATP8B2, ATP8B3, ATP9A, ATP9B,
ATPAF1, ATPAF2, ATPSCKMT, ATR, ATRAID, ATRIP, ATRN, ATRNL1, ATXN1, ATXN10, ATXN1L, ATXN2, ATXN2L, ATXN3, ATXN7, ATXN7L1, ATXN7L2, ATXN7L3, AUH, AUNIP, AUP1, AURKA, AURKAIP1, AURKB, AUTS2,
AVEN, AVIL, AVL9, AVPI1, AVPR1A, AVPR1B, AVPR2, AWAT2, AXDND1, AXIN1, AXIN2, AXL, AZI2, AZIN1, AZIN2, B2M, B3GALNT1, B3GALNT2, B3GALT5, B3GALT6, B3GAT1, B3GAT2, B3GAT3, B3GLCT, B3GNT2,
B3GNT3, B3GNT4, B3GNT5, B3GNT8, B4GALNT1, B4GALNT3, B4GALT1, B4GALT2, B4GALT3, B4GALT4, B4GALT5, B4GALT6, B4GALT7, B4GAT1, B9D1, B9D2, BAALC, BABAM1, BABAM2, BACE1, BACE2, BACH1, BACH2, BAD, BAG1,
BAG2, BAG3, BAG5, BAG6, BAHCC1, BAHD1, BAIAP2, BAIAP2L1, BAIAP2L2, BAIAP3, BAK1, BAMBI, BANF1, BANP, BAP1, BAP18, BARD1, BARHL1, BARHL2, BARX1, BARX2, BASP1, BATF2, BATF3, BAX,
BAZ1A, BAZ1B, BAZ2A, BAZ2B, BBC3, BBIP1, BBLN, BBOF1, BBOX1, BBS1, BBS10, BBS12, BBS2, BBS4, BBS9, BBX, BCAM, BCAP29, BCAP31, BCAR1, BCAR3, BCAS3, BCAS4, BCAT1, BCAT2,
BCCIP, BCDIN3D, BCKDHA, BCKDK, BCL10, BCL11A, BCL2, BCL2L1, BCL2L11, BCL2L12, BCL2L13, BCL2L14, BCL2L2, BCL3, BCL6, BCL7B, BCL7C, BCL9, BCL9L, BCLAF1, BCOR, BCORL1, BCR, BCS1L, BDH1,
BDKRB2, BDNF, BDP1, BEAN1, BECN1, BEGAIN, BEND3, BEND4, BEND5, BEND6, BEND7, BEST1, BEST2, BET1, BET1L, BEX1, BEX2, BEX4, BFAR, BFSP1, BGLAP, BHLHA15, BHLHE23, BHLHE40, BHLHE41,
BHMT2, BICC1, BICD1, BICD2, BICDL1, BICDL2, BICRA, BICRAL, BID, BIK, BIN1, BIN3, BIRC3, BIRC5, BIRC6, BIRC7, BIVM, BKGD, BLCAP, BLMH, BLOC1S3, BLOC1S4, BLOC1S5, BLOC1S5-TXNDC5, BLOC1S6,
BLTP1, BLTP2, BLTP3A, BLTP3B, BLVRA, BLVRB, BLZF1, BMAL1, BMAL2, BMERB1, BMF, BMI1, BMP1, BMP2K, BMP3, BMP4, BMP6, BMP7, BMP8B, BMPER, BMPR1A, BMPR1B, BMPR2, BMS1, BNC1,
BNC2, BNIP1, BNIP2, BNIP3, BNIP3L, BOC, BOD1, BOD1L1, BOLA3, BORA, BORCS5, BORCS8, BPGM, BPHL, BPNT1, BPNT2, BPTF, BRAF, BRAP, BRAT1, BRCA1, BRCA2, BRCC3, BRD1, BRD10,
BRD2, BRD3, BRD3OS, BRD4, BRD7, BRD8, BRF1, BRF2, BRI3, BRI3BP, BRINP2, BRINP3, BRIP1, BRIX1, BRK1, BRME1, BRMS1L, BROX, BRPF1, BRPF3, BRSK1, BRSK2, BRWD1, BRWD3, BSCL2,
BSDC1, BSG, BSN, BSND, BSPRY, BTAF1, BTBD1, BTBD10, BTBD16, BTBD19, BTBD2, BTBD3, BTBD6, BTBD7, BTC, BTD, BTF3, BTF3L4, BTG2, BTK, BTN2A1, BTN2A2, BTNL9, BTRC, BUB1,
BUB3, BUD13, BUD23, BUD31, BYSL, BZW1, BZW2, C10orf143, C10orf53, C10orf67, C11orf16, C11orf24, C11orf52, C11orf68, C11orf71, C11orf91, C11orf96, C12orf42, C12orf57, C12orf60, C12orf76, C13orf46, C14orf119, C14orf132, C14orf93,
C15orf61, C15orf62, C16orf46, C16orf86, C16orf89, C16orf90, C16orf95, C17orf100, C17orf113, C17orf58, C17orf67, C17orf75, C18orf21, C18orf32, C18orf54, C19orf12, C19orf25, C19orf38, C19orf44, C19orf47, C19orf48P, C19orf53, C19orf73, C19orf81, C1D,
C1GALT1, C1GALT1C1, C1orf105, C1orf159, C1orf174, C1orf198, C1orf21, C1orf210, C1orf216, C1orf226, C1orf35, C1orf50, C1orf52, C1orf53, C1orf54, C1orf56, C1orf74, C1QB, C1QL1, C1QL2, C1QL3, C1QL4, C1QTNF1, C1QTNF12, C1QTNF6,
C1QTNF8, C1QTNF9B, C1R, C1RL, C2, C20orf141, C20orf204, C20orf96, C21orf58, C21orf91, C22orf31, C22orf39, C22orf46P, C2CD2L, C2CD3, C2CD4C, C2CD5, C2orf15, C2orf42, C2orf68, C2orf69, C2orf72, C2orf76, C2orf81, C2orf92,
C3, C3AR1, C3orf38, C3orf80, C4orf33, C4orf36, C4orf46, C4orf51, C5AR1, C5orf22, C5orf24, C5orf34, C5orf47, C5orf52, C5orf63, C6orf120, C6orf132, C6orf136, C6orf141, C6orf47, C6orf52, C6orf58, C6orf62, C6orf89, C7orf25,
C7orf57, C8G, C8orf33, C8orf34, C8orf44, C8orf58, C8orf82, C8orf88, C9, C9orf152, C9orf40, C9orf43, C9orf50, C9orf72, C9orf78, CA10, CA11, CA12, CA13, CA2, CA5B, CA7, CA8, CAAP1, CAB39,
CAB39L, CABIN1, CABLES1, CABLES2, CABP1, CABP5, CABYR, CACFD1, CACNA1A, CACNA1C, CACNA1D, CACNA1E, CACNA1F, CACNA1G, CACNA1H, CACNA2D1, CACNA2D3, CACNA2D4, CACNB1, CACNB2, CACNB3, CACNB4, CACNG2, CACNG4, CACNG5,
CACNG6, CACNG8, CACTIN, CACUL1, CACYBP, CAD, CADM1, CADM2, CADM4, CADPS2, CAGE1, CALB1, CALB2, CALCB, CALCOCO1, CALCOCO2, CALCR, CALD1, CALHM1, CALHM2, CALM1, CALM2, CALM3, CALML4, CALR,
CALR3, CALU, CALY, CAMK1, CAMK1D, CAMK2A, CAMK2B, CAMK2D, CAMK2N1, CAMK2N2, CAMK4, CAMKK1, CAMKK2, CAMKV, CAMLG, CAMP, CAMSAP1, CAMSAP2, CAMSAP3, CAMTA1, CAMTA2, CAND1, CAND2, CANT1, CANX,
CAP1, CAP2, CAPG, CAPN1, CAPN10, CAPN12, CAPN13, CAPN2, CAPN5, CAPN7, CAPN8, CAPNS1, CAPRIN1, CAPRIN2, CAPS2, CAPZA1, CAPZA2, CAPZB, CARD10, CARD14, CARD19, CARD8, CARHSP1, CARM1, CARMIL1,
CARMIL2, CARMIL3, CARNMT1, CARNS1, CARS1, CARS2, CASC3, CASK, CASKIN1, CASKIN2, CASP2, CASP3, CASP6, CASP7, CASP8, CASP9, CAST, CASTOR1, CASZ1, CAT, CATSPER1, CATSPER4, CATSPERD, CATSPERE, CATSPERG,
CATSPERQ, CAV1, CAV2, CBARP, CBFA2T2, CBFA2T3, CBFB, CBL, CBLB, CBLL1, CBLN1, CBLN2, CBLN3, CBR1, CBR3, CBX2, CBX3, CBX4, CBX5, CBX6, CBX7, CBX8, CC2D1A, CC2D1B, CC2D2A,
CC2D2B, CCAR1, CCAR2, CCBE1, CCDC102A, CCDC102B, CCDC106, CCDC107, CCDC112, CCDC116, CCDC117, CCDC12, CCDC120, CCDC121, CCDC122, CCDC124, CCDC125, CCDC126, CCDC127, CCDC134, CCDC136, CCDC137, CCDC138, CCDC14, CCDC140,
CCDC142, CCDC144NL, CCDC146, CCDC148, CCDC15, CCDC150, CCDC157, CCDC159, CCDC163, CCDC169, CCDC171, CCDC174, CCDC177, CCDC178, CCDC18, CCDC183, CCDC184, CCDC186, CCDC187, CCDC190, CCDC191, CCDC197, CCDC200, CCDC22, CCDC24,
CCDC28A, CCDC28B, CCDC3, CCDC30, CCDC33, CCDC34, CCDC38, CCDC40, CCDC42, CCDC43, CCDC47, CCDC50, CCDC51, CCDC57, CCDC59, CCDC6, CCDC61, CCDC62, CCDC63, CCDC68, CCDC69, CCDC71, CCDC71L, CCDC74A, CCDC74B,
CCDC77, CCDC78, CCDC8, CCDC82, CCDC85A, CCDC85C, CCDC86, CCDC88A, CCDC88B, CCDC88C, CCDC89, CCDC9, CCDC90B, CCDC91, CCDC92, CCDC97, CCDC9B, CCER1, CCER2, CCHCR1, CCK, CCKBR, CCL1, CCL17, CCL2,
CCL27, CCL8, CCM2, CCM2L, CCN1, CCN3, CCN4, CCN5, CCNA1, CCNA2, CCNB1, CCNB2, CCND1, CCND2, CCND3, CCNDBP1, CCNE1, CCNE2, CCNF, CCNG1, CCNG2, CCNH, CCNI, CCNI2, CCNJ,
CCNJL, CCNK, CCNL1, CCNL2, CCNO, CCNT1, CCNT2, CCNY, CCNYL1, CCP110, CCPG1, CCR1, CCR10, CCRL2, CCSAP, CCSER1, CCSER2, CCT3, CCT4, CCT5, CCT6A, CCT6B, CCT7, CCT8, CCZ1,
CCZ1B, CD101, CD109, CD151, CD160, CD164, CD177, CD200, CD22, CD24, CD247, CD274, CD276, CD2AP, CD2BP2, CD300A, CD300LG, CD302, CD34, CD37, CD4, CD44, CD47, CD52, CD53,
CD55, CD58, CD59, CD6, CD63, CD68, CD69, CD70, CD72, CD79B, CD81, CD82, CD83, CD8A, CD9, CD99, CD99L2, CDADC1, CDAN1, CDC123, CDC14A, CDC14B, CDC16, CDC20, CDC20B,
CDC23, CDC25B, CDC25C, CDC26, CDC27, CDC34, CDC37, CDC37L1, CDC40, CDC42, CDC42BPA, CDC42BPB, CDC42BPG, CDC42EP1, CDC42EP2, CDC42EP3, CDC42EP4, CDC42EP5, CDC42SE1, CDC42SE2, CDC45, CDC50A, CDC6, CDC73, CDCA2,
CDCA3, CDCA5, CDCA7L, CDCA8, CDH1, CDH11, CDH15, CDH2, CDH20, CDH22, CDH23, CDH24, CDH3, CDH4, CDH6, CDH7, CDHR1, CDHR2, CDHR3, CDHR5, CDIN1, CDIP1, CDIPT, CDK10, CDK11B,
CDK12, CDK13, CDK14, CDK16, CDK17, CDK18, CDK19, CDK2, CDK20, CDK2AP1, CDK2AP2, CDK4, CDK5R1, CDK5R2, CDK5RAP1, CDK5RAP2, CDK5RAP3, CDK6, CDK7, CDK9, CDKL1, CDKL2, CDKL3, CDKL4, CDKL5,
CDKN1A, CDKN1B, CDKN1C, CDKN2A, CDKN2AIP, CDKN2B, CDKN2C, CDKN2D, CDKN3, CDNF, CDO1, CDPF1, CDR2, CDS1, CDS2, CDT1, CDV3, CDYL, CDYL2, CEACAM1, CEACAM19, CEACAM6, CEACAM7, CEBPA, CEBPB,
CEBPG, CEBPZ, CECR2, CEL, CELF1, CELF2, CELF3, CELF4, CELF5, CELF6, CELSR1, CELSR2, CELSR3, CEMIP, CEMIP2, CEMP1, CENATAC, CEND1, CENPA, CENPB, CENPBD1P, CENPC, CENPE, CENPF, CENPH,
CENPI, CENPK, CENPL, CENPM, CENPN, CENPO, CENPP, CENPQ, CENPS, CENPS-CORT, CENPT, CENPU, CENPV, CENPW, CENPX, CEP112, CEP120, CEP131, CEP15, CEP152, CEP162, CEP164, CEP170, CEP19, CEP192,
CEP20, CEP250, CEP290, CEP295NL, CEP350, CEP41, CEP43, CEP55, CEP57, CEP57L1, CEP63, CEP68, CEP70, CEP72, CEP76, CEP78, CEP83, CEP85, CEP85L, CEP89, CEP95, CEP97, CEPT1, CERCAM, CERK,
CERKL, CERS1, CERS3, CERS4, CERS5, CERS6, CES2, CES4A, CES5A, CETN2, CETN3, CFAP119, CFAP141, CFAP161, CFAP184, CFAP20, CFAP206, CFAP20DC, CFAP210, CFAP221, CFAP263, CFAP276, CFAP298, CFAP298-TCP10L, CFAP300,
CFAP36, CFAP410, CFAP418, CFAP46, CFAP52, CFAP53, CFAP54, CFAP57, CFAP58, CFAP61, CFAP65, CFAP68, CFAP69, CFAP73, CFAP74, CFAP77, CFAP92, CFAP96, CFAP97, CFAP99, CFL1, CFL2, CFLAR, CGB7, CGGBP1,
CGN, CGNL1, CGREF1, CGRRF1, CHAC1, CHAC2, CHAF1A, CHAF1B, CHAMP1, CHAT, CHCHD1, CHCHD10, CHCHD3, CHCHD4, CHCHD6, CHCHD7, CHCT1, CHD1, CHD1L, CHD2, CHD3, CHD4, CHD5, CHD7, CHD8,
CHD9, CHDH, CHEK1, CHEK2, CHERP, CHFR, CHGA, CHGB, CHI3L1, CHIC1, CHIC2, CHID1, CHIT1, CHKA, CHKB, CHKB-CPT1B, CHL1, CHLSN, CHM, CHML, CHMP1A, CHMP1B, CHMP2A, CHMP2B, CHMP3,
CHMP4A, CHMP4B, CHMP4C, CHMP5, CHMP6, CHMP7, CHN1, CHN2, CHP1, CHPF, CHPF2, CHPT1, CHRAC1, CHRD, CHRDL1, CHRDL2, CHRM1, CHRM3, CHRNA1, CHRNA3, CHRNA4, CHRNA5, CHRNA7, CHRNA9, CHRNB1,
CHRNB2, CHRNB4, CHRNE, CHRNG, CHST1, CHST10, CHST11, CHST12, CHST13, CHST14, CHST15, CHST3, CHST7, CHST8, CHST9, CHSY1, CHSY3, CHTF18, CHTF8, CHTOP, CHUK, CHURC1, CHURC1-FNTB, CIAO1, CIAO2B,
CIAO3, CIAPIN1, CIART, CIB1, CIB2, CIBAR1, CIBAR2, CIC, CIDEC, CIITA, CILK1, CILP, CILP2, CIMAP1C, CIMIP2B, CIMIP2C, CIMIP4, CIMIP5, CIMIP6, CINP, CIP2A, CIPC, CIRBP, CIROZ, CISD1,
CISD2, CISD3, CISH, CIT, CITED1, CITED2, CIZ1, CKAP2, CKAP2L, CKAP4, CKAP5, CKB, CKLF, CKLF-CMTM1, CKMT2, CKS1B, CKS2, CLASP1, CLASP2, CLASRP, CLBA1, CLCC1, CLCF1, CLCN2, CLCN3,
CLCN6, CLCN7, CLCNKA, CLDN1, CLDN12, CLDN15, CLDN16, CLDN19, CLDN23, CLDN3, CLDN4, CLDN6, CLDN7, CLDN9, CLDND1, CLDND2, CLEC10A, CLEC11A, CLEC16A, CLEC18B, CLEC2B, CLEC2L, CLEC3B, CLGN, CLIC1,
CLIC3, CLIC4, CLIC5, CLIP1, CLIP2, CLIP3, CLIP4, CLK1, CLK2, CLK3, CLK4, CLMN, CLN3, CLN5, CLN6, CLN8, CLNS1A, CLOCK, CLP1, CLPB, CLPP, CLPS, CLPSL1, CLPSL2, CLPTM1,
CLPTM1L, CLPX, CLSPN, CLSTN1, CLSTN3, CLTA, CLTB, CLTC, CLTCL1, CLU, CLUH, CMAS, CMBL, CMC1, CMC2, CMC4, CMIP, CMKLR1, CMPK2, CMSS1, CMTM3, CMTM4, CMTM7, CMTM8, CMTR1,
CMTR2, CNBP, CNDP2, CNEP1R1, CNGA1, CNGA4, CNGB1, CNIH1, CNIH2, CNIH3, CNIH4, CNKSR2, CNKSR3, CNN1, CNN2, CNN3, CNNM2, CNNM3, CNNM4, CNOT10, CNOT11, CNOT12, CNOT2, CNOT3, CNOT4,
CNOT6, CNOT6L, CNOT7, CNOT8, CNOT9, CNP, CNPPD1, CNPY2, CNPY4, CNR1, CNR2, CNRIP1, CNTD1, CNTFR, CNTN1, CNTN2, CNTN4, CNTNAP1, CNTNAP2, CNTRL, CNTROB, COA3, COA4, COA5, COA6,
COA7, COA8, COASY, COBL, COBLL1, COCH, COG1, COG2, COG3, COG4, COG5, COG6, COG7, COG8, COIL, COL11A1, COL11A2, COL12A1, COL13A1, COL14A1, COL15A1, COL16A1, COL18A1, COL19A1, COL1A1,
COL20A1, COL21A1, COL23A1, COL24A1, COL25A1, COL26A1, COL27A1, COL2A1, COL4A1, COL4A2, COL4A3, COL4A4, COL4A5, COL4A6, COL5A1, COL6A1, COL6A2, COL6A3, COL7A1, COL8A1, COL8A2, COL9A2, COL9A3, COLEC11, COLEC12,
COLGALT1, COMMD1, COMMD10, COMMD2, COMMD3, COMMD3-BMI1, COMMD4, COMMD5, COMMD6, COMMD7, COMMD8, COMMD9, COMT, COMTD1, COP1, COPA, COPB2, COPE, COPG1, COPG2, COPRS, COPS2, COPS3, COPS4, COPS5,
COPS6, COPS7A, COPS7B, COPS9, COPZ1, COQ10A, COQ2, COQ3, COQ4, COQ5, COQ6, COQ7, COQ8A, COQ8B, COQ9, CORIN, CORO1A, CORO1B, CORO1C, CORO2A, CORO2B, CORO6, CORO7, CORO7-PAM16, COTL1,
COX10, COX11, COX14, COX15, COX16, COX18, COX20, COX4I1, COX5A, COX5B, COX6A1, COX6B1, COX6B2, COX7A2, COX7A2L, COX7C, COX8A, COXFA4, COXFA4L2, CP, CPAMD8, CPAP, CPD, CPE, CPEB1,
CPEB2, CPEB3, CPEB4, CPLANE1, CPLANE2, CPLX2, CPLX3, CPM, CPN2, CPNE1, CPNE2, CPNE3, CPNE4, CPNE5, CPNE6, CPNE8, CPOX, CPPED1, CPQ, CPS1, CPSF1, CPSF3, CPSF4, CPSF4L, CPSF6,
CPSF7, CPT1B, CPT1C, CPT2, CPTP, CPVL, CPZ, CR1, CR1L, CR2, CRABP1, CRABP2, CRACD, CRACDL, CRACR2A, CRADD, CRAMP1, CRAT, CRB2, CRBN, CRCT1, CREB1, CREB3, CREB3L1, CREB3L2,
CREB3L4, CREB5, CREBBP, CREBL2, CREBRF, CREBZF, CREG2, CRELD1, CRELD2, CREM, CRHR1, CRHR2, CRIM1, CRIP1, CRIP2, CRIP3, CRIPAK, CRIPT, CRIPTO, CRISPLD1, CRISPLD2, CRK, CRKL, CRLF1, CRLS1,
CRMP1, CRNKL1, CROCC, CROT, CRPPA, CRTAC1, CRTAM, CRTAP, CRTC1, CRTC2, CRTC3, CRY1, CRY2, CRYBG1, CRYBG2, CRYGN, CRYL1, CRYM, CRYZ, CRYZL1, CS, CSAD, CSDC2, CSDE1, CSF1,
CSF1R, CSF2RB, CSF3R, CSGALNACT1, CSGALNACT2, CSH2, CSHL1, CSK, CSKMT, CSMD2, CSNK1A1, CSNK1D, CSNK1E, CSNK1G1, CSNK1G2, CSNK1G3, CSNK2A1, CSNK2A2, CSNK2B, CSPG4, CSPG5, CSPP1, CSRNP1, CSRNP2, CSRNP3,
CSRP1, CSRP2, CST3, CST5, CST9, CSTB, CSTF1, CSTF3, CSTPP1, CT62, CTBP1, CTBP2, CTBS, CTC1, CTCF, CTDNEP1, CTDP1, CTDSP1, CTDSP2, CTDSPL, CTDSPL2, CTHRC1, CTNNA1, CTNNAL1, CTNNB1,
CTNNBIP1, CTNNBL1, CTNND1, CTNND2, CTNS, CTPS1, CTPS2, CTRB2, CTRC, CTSA, CTSB, CTSC, CTSD, CTSH, CTSL, CTSV, CTTN, CTTNBP2, CTTNBP2NL, CTU1, CTU2, CTXN1, CTXND1, CTXND2, CUEDC1,
CUEDC2, CUL1, CUL2, CUL3, CUL4A, CUL4B, CUL5, CUL7, CUL9, CUTA, CUTC, CUX1, CUX2, CWC15, CWC22, CWC25, CWC27, CX3CL1, CXADR, CXCL1, CXCL12, CXCL16, CXCL3, CXCR4, CXCR6,
CXorf58, CXXC1, CXXC4, CXXC5, CYB561, CYB561A3, CYB561D1, CYB561D2, CYB5A, CYB5B, CYB5D1, CYB5D2, CYB5R1, CYB5R2, CYB5R3, CYB5R4, CYB5R5, CYBA, CYBC1, CYBRD1, CYC1, CYFIP1, CYFIP2, CYGB, CYLD,
CYP17A1, CYP1A1, CYP1B1, CYP20A1, CYP21A2, CYP24A1, CYP26A1, CYP26B1, CYP27B1, CYP2E1, CYP2F1, CYP2J2, CYP2R1, CYP2U1, CYP39A1, CYP3A5, CYP46A1, CYP4A11, CYP4B1, CYP4F22, CYP4F3, CYP4V2, CYP4X1, CYP51A1, CYP7B1,
CYREN, CYRIB, CYS1, CYSRT1, CYSTM1, CYTH1, CYTH2, CYTH3, CYTIP, CZIB, D2HGDH, DAAM2, DAB1, DAB2, DAB2IP, DACH1, DACT1, DACT3, DAD1, DAG1, DAGLA, DAGLB, DALRD3, DAND5, DAP,
DAP3, DAPK1, DAPK2, DAPK3, DARS1, DARS2, DAXX, DAZAP1, DAZAP2, DBF4, DBF4B, DBI, DBN1, DBNDD1, DBNDD2, DBP, DBT, DBX2, DCAF1, DCAF11, DCAF13, DCAF15, DCAF16, DCAF17, DCAF4,
DCAF5, DCAF6, DCAF7, DCAF8, DCAKD, DCBLD1, DCBLD2, DCC, DCHS1, DCHS2, DCK, DCLK1, DCLK2, DCLK3, DCLRE1B, DCLRE1C, DCP1A, DCP1B, DCP2, DCPH1, DCPS, DCSTAMP, DCT, DCTD, DCTN1,
DCTN4, DCTN5, DCTN6, DCTPP1, DCUN1D1, DCUN1D2, DCUN1D3, DCUN1D4, DCXR, DDA1, DDAH1, DDAH2, DDB1, DDB2, DDC, DDHD1, DDHD2, DDI2, DDIAS, DDIT3, DDIT4, DDN, DDOST, DDR1, DDRGK1,
DDX1, DDX10, DDX11, DDX17, DDX20, DDX23, DDX24, DDX28, DDX31, DDX39A, DDX39B, DDX3X, DDX41, DDX42, DDX43, DDX46, DDX47, DDX49, DDX5, DDX50, DDX51, DDX52, DDX54, DDX55, DDX56,
DDX59, DDX6, DDX60L, DEAF1, DECR2, DEDD, DEDD2, DEF8, DEFB124, DEFB128, DEFB135, DEGS1, DEGS2, DELE1, DENND11, DENND1A, DENND1B, DENND2A, DENND2B, DENND2C, DENND2D, DENND3, DENND4A, DENND4B, DENND4C,
DENND5A, DENND5B, DENND6A, DENR, DEPDC1, DEPDC1B, DEPDC4, DEPDC5, DEPDC7, DEPP1, DERA, DERL2, DERL3, DERPC, DES, DESI1, DESI2, DET1, DEXI, DFFA, DGAT1, DGAT2, DGCR2, DGCR6L, DGCR8,
DGKA, DGKB, DGKD, DGKE, DGKG, DGKH, DGKI, DGKK, DGKQ, DGKZ, DGLUCY, DGUOK, DHCR24, DHCR7, DHDDS, DHDH, DHFR, DHFR2, DHODH, DHPS, DHRS1, DHRS11, DHRS12, DHRS13, DHRS3,
DHRS4, DHRS7B, DHRSX, DHTKD1, DHX15, DHX29, DHX30, DHX32, DHX33, DHX34, DHX35, DHX36, DHX37, DHX38, DHX40, DHX58, DHX8, DHX9, DIAPH1, DIAPH3, DICER1, DIDO1, DIMT1, DIO3, DIP2A,
DIP2B, DIP2C, DIPK1A, DIPK1B, DIPK1C, DIPK2A, DIRAS1, DIRAS2, DIS3, DIS3L, DIS3L2, DISC1, DISP2, DISP3, DIXDC1, DKC1, DKK1, DKK2, DKK3, DKKL1, DLAT, DLC1, DLD, DLEU1, DLG1,
DLG2, DLG3, DLG4, DLG5, DLGAP1, DLGAP3, DLGAP4, DLGAP5, DLK2, DLL1, DLL3, DLL4, DLST, DLX1, DLX3, DLX4, DLX5, DLX6, DMAC2, DMAP1, DMBX1, DMC1, DMD, DMGDH, DMKN,
DMPK, DMRT3, DMRTA1, DMRTA2, DMTN, DMWD, DMXL1, DMXL2, DNA2, DNAAF1, DNAAF19, DNAAF3, DNAAF5, DNAAF6, DNAAF8, DNAAF9, DNAH10, DNAH11, DNAH14, DNAH17, DNAH2, DNAH6, DNAH7, DNAI1, DNAI3,
DNAI4, DNAI7, DNAJA1, DNAJA2, DNAJB1, DNAJB11, DNAJB12, DNAJB14, DNAJB2, DNAJB4, DNAJB5, DNAJB6, DNAJB8, DNAJB9, DNAJC1, DNAJC10, DNAJC11, DNAJC13, DNAJC14, DNAJC16, DNAJC17, DNAJC18, DNAJC19, DNAJC2, DNAJC21,
DNAJC22, DNAJC24, DNAJC25, DNAJC25-GNG10, DNAJC27, DNAJC28, DNAJC3, DNAJC30, DNAJC4, DNAJC5, DNAJC6, DNAJC7, DNAJC8, DNAJC9, DNAL1, DNAL4, DNALI1, DNASE1, DNASE1L1, DNASE1L2, DNASE1L3, DNASE2, DNHD1, DNLZ, DNM1,
DNM1L, DNM2, DNMBP, DNMT1, DNMT3B, DNPEP, DNPH1, DNTTIP1, DNTTIP2, DOC2A, DOC2B, DOCK1, DOCK10, DOCK11, DOCK2, DOCK3, DOCK4, DOCK5, DOCK6, DOCK8, DOCK9, DOHH, DOK1, DOK2, DOK3,
DOK4, DOK5, DOK7, DOLK, DOLPP1, DONSON, DOP1A, DOP1B, DORIP1, DOT1L, DPAGT1, DPCD, DPEP1, DPEP2, DPF1, DPF2, DPH1, DPH3, DPH5, DPH6, DPH7, DPM2, DPM3, DPP3, DPP4,
DPP7, DPP8, DPP9, DPY19L1, DPY19L2, DPY19L3, DPY19L4, DPY30, DPYD, DPYSL2, DPYSL3, DPYSL4, DPYSL5, DR1, DRAM1, DRAM2, DRAP1, DRAXIN, DRC1, DRC10, DRC11L, DRC2, DRC3, DRC4, DRC5,
DRC7, DRC9, DRD1, DRD2, DRD4, DRG1, DRG2, DROSHA, DSC3, DSCAML1, DSCC1, DSE, DSEL, DSG2, DSN1, DSP, DST, DSTN, DSTYK, DTD1, DTD2, DTHD1, DTL, DTNA, DTNB,
DTNBP1, DTWD2, DTX1, DTX2, DTX3, DTX3L, DTX4, DUS1L, DUS3L, DUS4L, DUSP1, DUSP10, DUSP11, DUSP14, DUSP15, DUSP16, DUSP18, DUSP22, DUSP26, DUSP28, DUSP3, DUSP4, DUSP5, DUSP6, DUSP7,
DUSP8, DUSP9, DVL1, DVL2, DVL3, DXO, DYM, DYNC1H1, DYNC1I1, DYNC1I2, DYNC1LI1, DYNC1LI2, DYNC2H1, DYNC2I1, DYNC2I2, DYNC2LI1, DYNLL1, DYNLRB1, DYNLRB2, DYNLT1, DYNLT2, DYNLT2B, DYNLT3, DYNLT4, DYRK1A,
DYRK1B, DYRK2, DYRK3, DYRK4, DYSF, DZANK1, DZIP1, DZIP1L, DZIP3, E2F1, E2F2, E2F3, E2F4, E2F5, E2F6, E2F7, E2F8, E4F1, EAF1, EAF2, EAPP, EARS2, EBAG9, EBF1, EBF2,
EBF3, EBF4, EBI3, EBNA1BP2, EBP, EBPL, ECD, ECE1, ECE2, ECEL1, ECH1, ECHDC1, ECHDC2, ECHS1, ECI1, ECI2, ECM1, ECPAS, ECSIT, ECT2, EDA, EDA2R, EDARADD, EDC3, EDC4
